Organism: Caenorhabditis elegans
Source: Alliance of Genome Resources disease annotations
Evidence codes: IEA electronic annotation

Associated genes (4):
- acox-1.1 (Acyl-coenzyme A oxidase acox-1.1): implicated via orthology, IEA based on ACOX2 (Hsa)
- acox-1.2 (Acyl-coenzyme A oxidase acox-1.2): implicated via orthology, IEA based on ACOX2 (Hsa)
- acox-1.3 (Acyl-coenzyme A oxidase acox-1.3): implicated via orthology, IEA based on ACOX2 (Hsa)
- acox-1.4 (Acyl-coenzyme A oxidase acox-1.4): implicated via orthology, IEA based on ACOX2 (Hsa)

Disease: congenital bile acid synthesis defect 6
A congenital bile acid synthesis defect characterized by increased liver enzymes, decreased cholesterol, and increased serum and urine levels of bile acid intermediates that has material basis in homozygous mutation in the ACOX2 gene on chromosome 3p14.
Identifier: DOID:0111067
Synonyms: CBAS6
Parent terms: is a congenital bile acid synthesis defect
